LUOTONIN A
Homo sapiens, Probes & Drugs

Targets (4):
- HDAC2 (histone deacetylase 2): cellular pActivity 5.19
- TOP2B (DNA topoisomerase II beta): biochemical pActivity 4.54
- TOP2A (DNA topoisomerase II alpha): biochemical pActivity 4.54
- HDAC1 (histone deacetylase 1): cellular pActivity 5.19
